PCYOX1
Homo sapiens, miEAA, miRTarBase mature

microRNAs (36):
- hsa-miR-8057
- hsa-miR-590-3p
- hsa-miR-6758-5p
- hsa-miR-6872-3p
- hsa-miR-4740-3p
- hsa-miR-580-3p
- hsa-miR-708-5p
- hsa-miR-335-5p
- hsa-miR-155-5p
- hsa-miR-28-5p
- hsa-miR-6864-3p
- hsa-miR-1827
- hsa-miR-676-5p
- hsa-miR-646
- hsa-miR-24-3p
- hsa-miR-6765-5p
- hsa-miR-4485-5p
- hsa-miR-26b-5p
- hsa-miR-3649
- hsa-miR-1304-5p
- hsa-miR-3116
- hsa-miR-3139
- hsa-miR-6856-5p
- hsa-miR-140-3p
- hsa-miR-8055
- hsa-miR-3672
- hsa-miR-6890-3p
- hsa-miR-1207-3p
- hsa-miR-661
- hsa-miR-4284
- hsa-miR-4524a-3p
- hsa-miR-4783-3p
- hsa-miR-7153-3p
- hsa-miR-6778-3p
- hsa-miR-4775
- hsa-miR-1281
